microRNA set: GO0008217 regulation of blood pressure
Species: Rattus norvegicus
Database: miEAA, miRWalk GO mature

microRNAs (7):
- rno-miR-328a-3p
- rno-let-7a-5p
- rno-miR-145-5p
- rno-let-7d-5p
- rno-let-7e-5p
- rno-let-7e
- rno-miR-494-3p
